Structure: small intestine epithelium
Species: Mus musculus
Database: Alliance of Genome Resources curated wild-type expression
Identifier: EMAPA:35778
Parent terms: is a intestine epithelium; part of small intestine; part of small intestine mucosa
Child terms with annotated genes: jejunum epithelium (24); duodenum epithelium (67); ileum epithelium (20)
Aspect: anatomical structure

Genes expressed here (102):
- Abcf1 (ATP-binding cassette, sub-family F member 1): (TS28, knock-in reporter) PMID:28542262
- Acvr1 (activin A receptor, type 1): (TS25, RNA in situ) PMID:17299133
- Aldh1a1 (aldehyde dehydrogenase family 1, subfamily A1): (TS24, RNA in situ) PMID:11744377
- Alox5 (arachidonate 5-lipoxygenase): (TS28, immunohistochemistry) PMID:32160525
- Arf6 (ARF GTPase 6): (TS28, RNA in situ) PMID:21069828; (TS27, RNA in situ) PMID:21069828
- Aspm (abnormal spindle microtubule assembly): (TS24, RNA in situ) PMID:12351193
- Atp1a1 (ATPase, Na+/K+ transporting, alpha 1 polypeptide): (TS24, RNA in situ) PMID:8203495
- Bcam (basal cell adhesion molecule): (TS24, immunohistochemistry) PMID:12921739
- Bmp7 (bone morphogenetic protein 7): (TS25, RNA in situ) PMID:17299133
- Bmpr1a (bone morphogenetic protein receptor, type 1A): (TS25, RNA in situ) PMID:17299133
- Bmpr2 (bone morphogenetic protein receptor type 2): (TS25, RNA in situ) PMID:17299133
- Ccn2 (cellular communication network factor 2): (TS20, immunohistochemistry) PMID:18481203; (TS22, immunohistochemistry) PMID:18481203; 1 more
- Ccn5 (cellular communication network factor 5): (TS24, immunohistochemistry) PMID:18481203; (TS20, immunohistochemistry) PMID:18481203; 1 more
- Cd2ap (CD2-associated protein): (TS28, immunohistochemistry) PMID:18177421
- Cdh1 (cadherin 1): (TS26, immunohistochemistry) PMID:23266329; (TS19, immunohistochemistry) PMID:35830795; 2 more
- Cdkn1a (cyclin dependent kinase inhibitor 1A): (TS28, RNA in situ) PMID:7863329
- Cdx1 (caudal type homeobox 1): (TS23, immunohistochemistry) PMID:11040183; (TS28, immunohistochemistry) PMID:11040183; 1 more
- Cdx2 (caudal type homeobox 2): (TS27, immunohistochemistry) PMID:28862703; (TS28, knock-in reporter) PMID:22814996; 3 more
- Ceacam1 (CEA cell adhesion molecule 1): (TS23, immunohistochemistry) PMID:8896983
- Chga (chromogranin A): (TS28, immunohistochemistry) PMID:22452792
- Col23a1 (collagen, type XXIII, alpha 1): (TS26, immunohistochemistry) PMID:16728390
- Csrp2 (cysteine and glycine-rich protein 2): (TS28, RNA in situ) PMID:11748300
- Dclk1 (doublecortin-like kinase 1): (TS28, immunohistochemistry) PMID:32160525
- Dll1 (delta like canonical Notch ligand 1): (TS26, RNA in situ) PMID:12617809; (TS21, RNA in situ) PMID:12617809
- Dll4 (delta like canonical Notch ligand 4): (TS21, RNA in situ) PMID:12617809
- Epcam (epithelial cell adhesion molecule): (TS21, immunohistochemistry) PMID:29037931; (TS28, immunohistochemistry) PMID:22786774
- Fgf9 (fibroblast growth factor 9): (TS22, RNA in situ) PMID:16308329
- Fgfr2 (fibroblast growth factor receptor 2): (TS24, RNA in situ) PMID:7655084; (TS22, RNA in situ) PMID:7655084
- Fosl2 (fos-like antigen 2): (TS24, RNA in situ) PMID:7700631; (TS25, RNA in situ) PMID:7700631; 2 more
- Foxa1 (forkhead box A1): (TS27, immunohistochemistry) PMID:18336786; (TS26, immunohistochemistry) PMID:18336786; 1 more
- Foxa2 (forkhead box A2): (TS27, immunohistochemistry) PMID:18336786; (TS25, immunohistochemistry) PMID:18336786; 3 more
- Gata4 (GATA binding protein 4): (TS28, RNA in situ) PMID:8455608
- Gnat3 (G protein subunit alpha transducin 3): (TS28, RNA in situ) PMID:24367558
- Gpa33 (glycoprotein A33 transmembrane): (TS28, western) PMID:10960348; (TS28, immunohistochemistry) PMID:10960348
- Grp (gastrin releasing peptide): (TS25, immunohistochemistry) PMID:11960700; (TS27, immunohistochemistry) PMID:11960700
- Grpr (gastrin releasing peptide receptor): (TS27, immunohistochemistry) PMID:11960700
- Hes1 (hes family bHLH transcription factor 1): (TS26, RNA in situ) PMID:12617809; (TS21, RNA in situ) PMID:12617809; 1 more
- Hes5 (hes family bHLH transcription factor 5): (TS26, RNA in situ) PMID:12617809; (TS28, RNA in situ) PMID:12617809
- Hes6 (hairy and enhancer of split 6): (TS26, RNA in situ) PMID:12617809; (TS28, RNA in situ) PMID:12617809; 1 more
- Hes7 (hes family bHLH transcription factor 7): (TS26, RNA in situ) PMID:12617809; (TS28, RNA in situ) PMID:12617809; 1 more
- Hint1 (histidine triad nucleotide binding protein 1): (TS28, RNA in situ) PMID:12748294
- Hltf (helicase-like transcription factor): (TS28, knock-in reporter) PMID:22452792
- Hnf4a (hepatic nuclear factor 4, alpha): (TS25, immunohistochemistry) PMID:16618389; (TS19, immunohistochemistry) PMID:16618389; 2 more
- Hoxd1 (homeobox D1): (TS22, RNA in situ) PMID:11731253
- Igf2r (insulin-like growth factor 2 receptor): (TS25, RNA in situ) PMID:1319896
- Il7 (interleukin 7): (TS28, knock-in reporter) PMID:22786774
- Itga2 (integrin alpha 2): (TS28, immunohistochemistry) PMID:7521231
- Itgb1 (integrin beta 1 (fibronectin receptor beta)): (TS22, immunohistochemistry) PMID:12921739
- Itln1 (intelectin 1 (galactofuranose binding)): (TS28, immunohistochemistry) PMID:15222482
- Klf5 (Kruppel-like transcription factor 5): (TS28, RNA in situ) PMID:9973612
- Kras (Kras proto-oncogene, GTPase): (TS28, immunohistochemistry) PMID:9362444
- Krt19 (keratin 19): (TS28, knock-in reporter) PMID:11062258
- Lama1 (laminin, alpha 1): (TS23, immunohistochemistry) PMID:18418846
- Lamb2 (laminin, beta 2): (TS24, immunohistochemistry) PMID:12921739
- Lamc2 (laminin, gamma 2): (TS24, immunohistochemistry) PMID:12921739
- Lfng (LFNG O-fucosylpeptide 3-beta-N-acetylglucosaminyltransferase): (TS26, RNA in situ) PMID:12617809; (TS28, RNA in situ) PMID:12617809
- Lgals9 (lectin, galactose binding, soluble 9): (TS28, immunohistochemistry) PMID:9153289; (TS28, RNA in situ) PMID:9153289
- Lgr5 (leucine rich repeat containing G protein coupled receptor 5): (TS23, RNA in situ) PMID:35830795; (TS21, RNA in situ) PMID:35830795
- Liph (lipase H): (TS26, RNA in situ) PMID:12213196
- Lmo4 (LIM domain only 4): (TS28, immunohistochemistry) PMID:15805422
- Lyz1 (lysozyme 1): (TS28, immunohistochemistry) PMID:22452792
- Lyz2 (lysozyme 2): (TS28, immunohistochemistry) PMID:22452792
- M6pr (mannose-6-phosphate receptor, cation dependent): (TS25, RNA in situ) PMID:1319896
- Malrd1 (MAM and LDL receptor class A domain containing 1): (TS28, RNA in situ) PMID:23747249
- Mfng (MFNG O-fucosylpeptide 3-beta-N-acetylglucosaminyltransferase): (TS28, RNA in situ) PMID:12617809
- Mki67 (antigen identified by monoclonal antibody Ki 67): (TS25, immunohistochemistry) PMID:16909126; (TS21, immunohistochemistry) PMID:16909126; 6 more
- Mrtfa (myocardin related transcription factor A): (TS21, RNA in situ) PMID:12397177; (TS23, RNA in situ) PMID:12397177
- Msi1 (musashi RNA-binding protein 1): (TS26, immunohistochemistry) PMID:16287482; (TS27, immunohistochemistry) PMID:16287482; 3 more
- Muc2 (mucin 2): (TS28, immunohistochemistry) PMID:18336786; (TS26, immunohistochemistry) PMID:18336786; 2 more
- Mxd1 (MAX dimerization protein 1): (TS28, RNA in situ) PMID:7896882
- Myh14 (myosin, heavy polypeptide 14): (TS24, immunohistochemistry) PMID:14594953
- Myh9 (myosin, heavy polypeptide 9, non-muscle): (TS24, immunohistochemistry) PMID:14594953
- Myo1a (myosin IA): (TS28, immunohistochemistry) PMID:9933937; (TS25, immunohistochemistry) PMID:9933937
- Myo7a (myosin VIIA): (TS23, RNA in situ) PMID:9278160; (TS24, RNA in situ) PMID:8622919; 1 more
- Ndrg2 (N-myc downstream regulated gene 2): (TS28, immunohistochemistry) PMID:16520977
- Nfe2l2 (nuclear factor, erythroid derived 2, like 2): (TS23, RNA in situ) PMID:8943040
- Notch1 (notch 1): (TS26, RNA in situ) PMID:12617809
- Notch2 (notch 2): (TS28, RNA in situ) PMID:12617809; (TS21, RNA in situ) PMID:12617809; 1 more
- Notch3 (notch 3): (TS21, RNA in situ) PMID:12617809
- Ocln (occludin): (TS28, immunohistochemistry) PMID:17666436
- Pam16 (presequence translocase-asssociated motor 16): (TS28, immunohistochemistry) PMID:12704206
- Parp14 (poly (ADP-ribose) polymerase family, member 14): (TS28, RNA in situ) PMID:18069692
- Parp9 (poly (ADP-ribose) polymerase family, member 9): (TS28, RNA in situ) PMID:18069692
- Pde11a (phosphodiesterase 11A): (TS28, immunohistochemistry) PMID:33127481
- Pde2a (phosphodiesterase 2A, cGMP-stimulated): (TS28, immunohistochemistry) PMID:19506089
- Plagl2 (pleiomorphic adenoma gene-like 2): (TS27, immunohistochemistry) PMID:17983586
- Ptpn18 (protein tyrosine phosphatase, non-receptor type 18): (TS27, RNA in situ) PMID:8875997; (TS23, RNA in situ) PMID:8875997
- Qsox1 (quiescin Q6 sulfhydryl oxidase 1): (TS27, immunohistochemistry) PMID:18034316
- Rbm19 (RNA binding motif protein 19): (TS28, RNA in situ) PMID:16027046
- Reg1 (regenerating islet-derived 1): (TS25, immunohistochemistry) PMID:16909126
- Rfng (RFNG O-fucosylpeptide 3-beta-N-acetylglucosaminyltransferase): (TS21, RNA in situ) PMID:12617809; (TS28, RNA in situ) PMID:12617809
- Rgma (repulsive guidance molecule family member A): (TS28, RNA in situ) PMID:16032658; (TS28, immunohistochemistry) PMID:16032658
- Saa1 (serum amyloid A 1): (TS28, RNA in situ) PMID:9030885
- Sbds (SBDS ribosome maturation factor): (TS28, RNA in situ) PMID:16914746
- Shh (sonic hedgehog signaling molecule): (TS20, RNA in situ) PMID:16308329
- Shroom2 (shroom family member 2): (TS28, immunohistochemistry) PMID:17666436
- Slc1a4 (solute carrier family 1 (glutamate/neutral amino acid transporter), member 4): (TS28, immunohistochemistry) PMID:15631009
- Spink1 (serine peptidase inhibitor, Kazal type 1): (TS21, RNA in situ) PMID:18386042
- Tff3 (trefoil factor 3, intestinal): (TS28, immunohistochemistry) PMID:28485250; (TS24, immunohistochemistry) PMID:28485250; 3 more
- Tjp1 (tight junction protein 1): (TS28, immunohistochemistry) PMID:17666436
- Tmprss2 (transmembrane protease, serine 2): (TS28, RNA in situ) PMID:11169526
- Vil1 (villin 1): (TS24, immunohistochemistry) PMID:12921739

Further genes annotated to more specific terms (60):
- Apob (apolipoprotein B)
- Appl2 (adaptor protein, phosphotyrosine interaction, PH domain and leucine zipper containing 2)
- Asah2 (N-acylsphingosine amidohydrolase 2)
- Atp1b1 (ATPase, Na+/K+ transporting, beta 1 polypeptide)
- Bco1 (beta-carotene oxygenase 1)
- Ca12 (carbonic anhydrase 12)
- Cck (cholecystokinin)
- Cdh4 (cadherin 4)
- Clu (clusterin)
- Creb3l3 (cAMP responsive element binding protein 3-like 3)
- Ctnna1 (catenin alpha 1)
- Ctnnb1 (catenin beta 1)
- Dsc2 (desmocollin 2)
- Extl3 (exostosin-like glycosyltransferase 3)
- Ezr (ezrin)
- Fgfbp1 (fibroblast growth factor binding protein 1)
- Gata6 (GATA binding protein 6)
- Gdnf (glial cell line derived neurotrophic factor)
- Ghrl (ghrelin)
- Gip (gastric inhibitory polypeptide)
- Gja1 (gap junction protein, alpha 1)
- Gpx7 (glutathione peroxidase 7)
- Hnf4g (hepatocyte nuclear factor 4, gamma)
- Isl1 (ISL1 transcription factor, LIM/homeodomain)
- Lcp1 (lymphocyte cytosolic protein 1)
- Lgr4 (leucine-rich repeat-containing G protein-coupled receptor 4)
- Map3k7 (mitogen-activated protein kinase kinase kinase 7)
- Mdk (midkine)
- Mir200b (microRNA 200b)
- Mir205hg (Mir205 host gene)
- Nedd1 (neural precursor cell expressed, developmentally down-regulated gene 1)
- Neurog3 (neurogenin 3)
- Nherf1 (NHERF family PDZ scaffold protein 1)
- Pcna (proliferating cell nuclear antigen)
- Pdx1 (pancreatic and duodenal homeobox 1)
- Pla2g1b (phospholipase A2, group IB, pancreas)
- Pls1 (plastin 1 (I-isoform))
- Pls3 (plastin 3 (T-isoform))
- Pou2f3 (POU domain, class 2, transcription factor 3)
- Psap (prosaposin)
- Ptprh (protein tyrosine phosphatase receptor type H)
- Rbm8a2 (RNA binding motif protein 8A2)
- Reg3b (regenerating islet-derived 3 beta)
- Reg3g (regenerating islet-derived 3 gamma)
- Rras2 (RAS oncogene related 2)
- Sct (secretin)
- Sema4g (sema domain, immunoglobulin domain (Ig), transmembrane domain (TM) and short cytoplasmic domain, (semaphorin) 4G)
- Slc10a2 (solute carrier family 10, member 2)
- Slc4a10 (solute carrier family 4, sodium bicarbonate cotransporter-like, member 10)
- Smad3 (SMAD family member 3)
- Sp1 (trans-acting transcription factor 1)
- Spry2 (sprouty RTK signaling antagonist 2)
- Sst (somatostatin)
- Stau1 (staufen double-stranded RNA binding protein 1)
- Stk16 (serine/threonine kinase 16)
- Syt1 (synaptotagmin I)
- Tacstd2 (tumor-associated calcium signal transducer 2)
- Tfec (transcription factor EC)
- Tmprss15 (transmembrane protease, serine 15)
- Tnmd (tenomodulin)
